# glutathione biosynthetic process

Organism: Dictyostelium discoideum
Source: Gene Ontology annotations
Aspect: biological process
Evidence codes: IBA biological aspect of ancestor; IEA electronic annotation; IMP mutant phenotype; ISS sequence or structural similarity

The chemical reactions and pathways resulting in the formation of glutathione, the tripeptide glutamylcysteinylglycine, which acts as a coenzyme for some enzymes and as an antioxidant in the protection of sulfhydryl groups in enzymes and other proteins.

Genes annotated directly (2):
- gcsA (gamma glutamylcysteine synthetase): acts upstream of or within, IMP PMID:15993406; ISS PMID:15993406 | involved in, IMP PMID:15993406; IEA; IBA
- gshB (glutathione synthase): acts upstream of or within, ISS | involved in, IEA; IBA

Identifier: GO:0006750
Synonyms: glutathione anabolism; glutathione biosynthesis; glutathione formation; glutathione synthesis
Parent terms: is a glutathione metabolic process; is a nonribosomal peptide biosynthetic process; is a modified amino acid biosynthetic process; is a sulfur compound biosynthetic process
